# primary ovarian insufficiency 3

Organism: Danio rerio
Source: Alliance of Genome Resources disease annotations
Evidence codes: IEA electronic annotation

A primary ovarian insufficiency characterized by the cessation of ovarian function before the age of 40 years, with amenorrhea, hypoestrogenism, and elevated serum gonadotropin concentrations that has material basis in heterozygous mutation in the FOXL2 gene on chromosome 3q22.

Associated genes (2):
- foxl2a (forkhead box L2a): implicated via orthology, IEA based on FOXL2 (Hsa)
- foxl2b (forkhead box L2b): implicated via orthology, IEA based on FOXL2 (Hsa)

Identifier: DOID:0080860
Synonyms: POF3; premature ovarian failure 3
Parent terms: is a autosomal dominant disease; is a primary ovarian insufficiency
